# ZIPIC (Zinc-finger protein interacting with CP190)

Organism: Drosophila melanogaster
Source: TFLink, small- and large-scale evidence

Targets (3506):
CG2906, Tfb4, Mal-A7, Sc2, dgrn, RpL13, CG33995, Daxx, CG7246, Vha44, apt-RB, Unr, CG18190-RB, ND-MLRQ, CG10904, CG15019, CG14762-RA, vers, Cdc14, Rpt4-RA, CG8520, CG17801, Rab21, CG12391, DCP2,
Sac1, GCC185, Hip1, CG5068, CG6974, Trpgamma, Iru, Sf3b1, TER94, AIMP2, unc-5, TfIIEalpha, RpS15Aa, aus, Phf7, c11.1, ND-ACP, ana2, CG5569, ey, Kyat, DIP-zeta, fs(1)K10, CG14667, mip130,
Orc2, CG17544, Rab39, dock, CG13917, boca, CG32017, frj, porin, CG7791, slmo, mRpL54, tral, CG7049, CG11537, CG10509, Top1, sli, Nplp2, fal, CG1513, ArfGAP3, CG32473-RC, DNAlig1, MTPAP,
vtd-RA, kay, Orai, Duba, kz, Pura, CG1738, CG9581, Miro, CG32767-RB, Sras, PolG2, Tango5, Hexo2, PolI, Trmt61, D19B, Roe1, Elp2, Rtc1, mRpL1, CG43064, CG30392-RA, eIF3i, CG1344,
trmt10a, Rexo5, CG4896, CG14990, CG11267, CG4239, Snx3, Arp1, east, Stoml2, sloth2, MED31, poe, CheB93b-RA, CG10973, SmD1, CG42588, form3-RA, CG42613, PGRP-LE, His2Av, Ilk, CG17343, Roc1a, peng,
eEF1alpha2, prel, CG13339-RA, CG2006, CG4676, CG13667, Dp1, Sec8, TfIIS, ave, Capr, Agpat4, CG12567, Ptp52F, Sgt, Clp, lgs, Tbc1d22, Cpr50Cb, CG10589, CG2701, CG5787, STUB1, CG11530, Syp,
CG11168, Ice1, GstE14, dnk, CG31041, Arp3, CG31689, Sur-8, Taf11, CG33786-RA, CG17104, Zaf1, Sfxn2, CG17803, Sc2-RA, lilli, Dbp80, Fpps, Tango10, pre-mod(mdg4)-Z, pr, PIG-B, htk, Snp, Gp150,
CG31998, DnaJ-60, CG44422, NSD, tHMG1, bigmax, Pdp, CG12848, crok, YL-1, Zip48C, CG31367-RA, CG1894, Deaf1, uncNacbeta, Glo1, car, CG7071, Ifrd1, CG14829, Gr47a, RpL21, ms(3)K81, cactin, MAN1,
dom, Vsp37A, niki, Acox3, CG31937, Vps53, Tdrd3, CG13994, Sod1, CG32685-RC, Mppe, Bap170, Oda, p, Pgk, chm, UbcE2H, Oatp30B, CG8728, tra2, Kdm5, CG32428-RA, CG6788, Ggamma1, CG13970,
Hakai, CG43113, sds22, CG3862, Piezo, RnrS, Nulp1, CG8155, CG3847, POLDIP2, CG16749, brk, mod(mdg4), nsl1, tgo, tex, CG13751, Larp4B, MEP-1, noi, phr, mms4, Hrs, Odj, GMF,
Prosalpha2, Sgt1, pre-mod(mdg4)-AB, CG13689, CG2162, CG31638, CG8526, ssp, Cpsf5, Graf, gpp, CG12605, CG34317-RA, stau, CG4704, CG32920, Corin, CG42324, cv-2, rho-7, CG11779-RB, MnM, CG7692, PMCA, CG9257,
Dd, CG9216, CG11873-RA, CG32767, Tnpo-SR, Rbbp5, tzn, CG15701, Bre1, Mesh1, CG43739, HtrA2, Akr1B, FoxK, janA, CG5087, Tcs3, Scm, baz, CG15012, glec, Tsp96F, Sgs3, Aats-gly-RB, Cyp6a14,
CG1663, VhaPPA1-1, Usp2, pre-mod(mdg4)-V, Dip-B, CG31998-RA, CG6961, CG9150, tea, ND-B14.5A, Pex16, CG15916, CG14929-RA, chm-RA, tyf, CG11983, Kap-alpha3, Hyls1, RhoBTB, Caf1-105, ssh, Snapin, Cul5, RpL15, barc,
EDTP, jumu, Art1, CG12713, lute, CG14650, Nmt, alt, CG31041-RA, nrm, CG9667, CG3198, Ranbp16, Pss, Saf6, CG11756, CG12118, RAF2, nuf-RB, CG2852, CG14656-RA, Dis3-RA, CG32196, CG1105, Crk,
Crtc, pins, M6, Taf7, Sf3a1, Rint1, CG31368, Chro, CG6094, Nurf-38, PIP5K59B-RE, Sry-alpha, Lztr1, RpL36A, Sap-r, PIG-Q, SsRbeta, Rpt4, LSm1, LeuRS-m, SCaMC, prominin-like, MED22, CG8839, CG31626,
CG8195, Polr1C, qvr, CG5877, Prosalpha7, CG10727, dgt6, Tbc1d15-17, foi, HDAC6, Rrp40, G9a, CG11777-RA, Svil, gbb, Polr1E, CG11089, Sfp26Ad, smo, CG3356, stck, CycD, Rala, CG14377-RA, Marf1,
Su(P), Remo, CG11030, Stt3B, Tmtc3, bai, wake, RhoGAP71E, CG11857, RpL18A, RpLP1, CG8613, Spt5, CG32625, CG11885, AIMP1, Orc5, ewg, Fibp, TBC1D5, oys, CG42806-RB, CG6340, mol, bdg,
eIF4E6, CG2698, mura-RC, CG32409, Tap42, Irk1, CG13667-RB, CG8569, Ask1, E3, Hs6st, tlk-RC, PhKgamma-RA, Desat1, Ppa, RpL7A, mri, MRP, CG13529, sub, CG34355, Sec61gamma, drongo-RE, NFAT, crc,
Rpe, CG31111, Mcm3, Atox1, CG11052, inc, Karybeta3, pre-mod(mdg4)-W, lmgB, BuGZ, CG4297, Dcps, xmas, cpo, CG17490, brp, TfIIA-L, ATPsynF, Dus1, Pu, CG4678, CG13800-RA, CG12025, bves, spn-E,
VhaM9.7-b, CG1532, CG8366, CG5664, dbeta3GnT, SdhBL, beta'COP, CG10139, didum, Pvr-RA, CG11360, Pcif1, CG7477, CG8927, ATPsyngamma, MED14, CG33275-RC, BthD, CG5500, ATP6AP2, Tasp1, CG11409, mRpL13, psq, flw,
CG43783, RtGEF, CG1571, Reg-2, AsnS, tow, Theg, ctrip, Srp14, Rpp20, FBXO11, CG14341, Ttd14, Efa6, Frl, spd-2, mei-217, Dronc, Polr2M, scny, CG32263-RA, CG5742, trbl, Grx3, Tudor-SN,
ida-RA, WRNexo, Hmt-1, RabX1, eIF4E1, pre-mod(mdg4)-Y, cni, Nedd8, Mgat3, TTLL5, nAChRbeta1, dre4, emb, mtd, CG33232-RA, cnc, MICAL-like, Rim2, BckdhB, east-RB, Chpf, Poc1, alphaTub67C, CG1103, mre11,
Akt, Kul, CG3808, mRpS30, Sms, ebi, CG2269, Parp1, CG7386, Mpc1, Pi3K59F, mfrn, Kmn2, tth, Gr63a, Dhc36C, Hr39, CG33177, DAAM, mRpS16, trio-RA, Cse1, cib, Polr1H, Plp,
CG3618, ldbr, CG16787, CG12576, Pgi, Pur-alpha, Ugt37A2, endos, CG33679-RA, RanGAP, CG33932, Taf3, Patr-1, CG1371, Rhau, atos, Prosbeta2, eIF3b, fliI, CG10445, bys, CG13970-RA, kermit, Girdin, Pk92B-RC,
htt, CG6962, CG32808, cyst, Mettl4, Spf30, JMJD6, Pvr-RF, Snoo-RD, beta4GalNAcTB, Pfrx, Bulli, Ipk2, Atac1, CG17883, vis, Ing5, PP2A-B'-RC, Gpi1-RA, mbf1, CheA56a, sip3, CG3894, mRpS29, Pli,
MagR, M1BP, goe, AMPdeam, IKKepsilon, CG5134, rump, CG42361-RA, fry, GlyRS, Dok, Rbp2-RB, CG34173, squ, RpLP2, CG14075, CG1998, zf30C, spt4, Dlip2, puf, CG2321, mnb, wts, C3G,
Rpp30, bcd, Set2, RpL23A, CG8837, Sec20, Eato, Rtnl1-RD, Orcokinin, apolpp, homer, Art4, bsf, CG15202, Gp93, CG14200, betaCOP, Pex23, aqz, btz-RB, Cyp6v1, CG34002-RA, VhaSFD, yata, Vps20-RA,
nAChRbeta3, CG42336, puc, CG2604, CG42389-RG, CG12182, tun, mdu, Rpn10, CG32640, Sar1, Rtf1, Sil1, Nop17l, GCS2alpha, Arf6, vih, pre-mod(mdg4)-H, Nup205, su(sable), CG10116, BaraB, Flo2, sfl, rnh1,
eIF3f1, tko, CG5823, Spn88Eb, Ravus, Cyp6a22, Mgtor, NTPase, CG13807, ThrRS, IFT20, unc, CG6843, mad2, mRpL53, CG10151, CG3776, CG3777, SMC1, CG7785, CG9945, Cdc7, CG4856, Taf2, brp-RF,
nej, CG7322, CG8093, Gp150-RC, Gfat2, ZnT49B, eas, MESR4, CG3744, sp3, Rab1, spen, DEF8, babo, CG8389, Uch-L5, GATAd, Glg1, CG6766, Oli, Syx17, Veneno, ScpX, Myo61F, CG33298,
DCTN3-p24, TM9SF3, Saf6-RA, CG41128, SAK, Pc, RpL30, enc, Sfxn1-3, Nnp-1, CG9992, CG32512, Cerk, Bet3, Pak, CG15011, Pde9, l(3)82Fd-RG, Mekk1, Cyt-b5, bl-RB, l(2)not2, fuz, Trp1, CG12121,
Tsp42Ed, Pez, CG6425, fln, AspRS-m, CG4022, PIG-G, mtSSB, RpS30, CG18011, CG5886, Invadolysin, dome, Ada, NaCP60E, CG17834, CG12567-RE, hts, hng2, up, NAT1, CG30122, RpL14, Dg, VhaM9.7-a,
CG42568, Nipped-A, tmod-RC, Nup358, Axs-RB, CG13775, BubR1, Map205, CycA, CG12746, Psf1, CG4101, CG4707, CG10147, Dip-C, l(3)80Fg, Egm, CG11844-RB, SERCA, CG32164-RA, EMC8-9, CG3347, Cpes, ncm, MESK2,
betaTub56D, CG6420, HSPC300, Top3beta, SLO2, par-6, CG16804, CG17746, Mef2, CG18609, Cpr, CG31522, Hsc70-5, gek, CG6833, Tspo, sra, Vamp7, Mst85C, RPA1, CG9578, E(var)3-9, Nup35, Cdep, Task6,
Spx, CG17929-RB, Atf6, Abl, Appl, CG30349, CASK, CG34200, CG1812, mthl7, BicD, SmD2, anne, CG45073, CG45066, FucT6, CG11777, Flacc, Rab14, Vha100-1, Pez-RA, sta, CG12012, grnd, CG17691-RA,
Ibf2, GABA-B-R2, Gp210, Pi3K21B, Spps, Mpcp2, Sas-4, Dap160, dUTPase, Pof, dia, yps, Droj2, CG10898, CG2202, His3.3B, Hus1-like, Dph4, NtR-RA, Nsun5, Prp3, CG7523, ACXD, Cadps, Tusp-RC,
tra, PolZ1, Lsm10-RA, JIL-1, CG31347, dod, MED15, p120ctn-RA, PlexB, CG9986, CG10283-RB, Vps20, gus, icln, mRpL12, kraken, mRpL39, jigr1, 3, CG14764-RA, SelT, CG42811, CG9485, SH3PX1, CG33635,
CG5478, CG17193, CG11776-RA, CG5250, boss, CG42360, HERC2, sud1, Pef, RpL5, Pomp, CG42404, CG8892, Top2, CG10576, Calr, Nt5c, Su(var)2-HP2, wmd, PNUTS, CG11882, CG11788, Vha100-2, vnc, CG17977,
CG31149-RA, KFase, CG3402, CG8736, CG33977-RA, CG7707, RpS19a, CG14671, CG1910, shi, jog-RB, Pxt, S6k, Rab21-RC, blp, CG18065-RA, Stip1, Patj, Jon65Ai, Pink1, mRpL11, CG31922, janB, Nadk1b, rdgB,
d4, RabGGTa, ash1, CG18213, pre-mod(mdg4)-T, CG5946, ATPsynO, PolrMT, CG17209-RC, CG30020, RpL32, CG14967-RA, Oatp30B-RC, CG45105, stas, CG6282, Xe7, CG3704, CG1703, CG15185, Paf-AHalpha, Osbp, koi-RA, CG43322, mia-RB,
CG2807, CG16890, CycT, RNF220, Pngl, Ldaf1, Ulp1, ast, unc-13, Irc, Pkn, EloC, cana, Vps11, eIF2Bepsilon, Smu1, vlc, Arts, dpr2, Reps, CSN3, Prosalpha5, Pits, Vps33B, CG9406,
CG11403, CG32473-RA, CG45089, Tbc1d8-9, Cand1, dpr7, Rho1, CG42857-RA, Ppt2, CG12213, CG14965, CG11779, CG5510, CG13331, CG10324, CG9240, CG32428, Or23a, Ndfip, eIF4G2, CG15744-RA, CG1896, mEFTu1, Arpc4, bmm,
Lnk, spoon, sda, CG8841, CG32579, CG30392, Sdc, pds5, CG32547, Kdm2, COX5A, c(3)G, CG13014, Sos, CalpA, Eaf6, eEF2, CG13365, Orc4, spag, PSMG1, Coq7, imd, Prx5, Rpp14a,
T48, Oxp, CG15117, Lnpk, Aats-val-RA, aub, CG42284, Regnase-1, CG30156, Nup43, CG32576, her, Dera, Pal1, bbc-RB, CG2247, Patsas, bdwf, cerv, CG11597, Dgkepsilon, Dh44, CG34150, ND-B22, Polr3K,
rpk-RA, Vps13, Prosbeta3, pyx, mEFTs, Etf-QO, Pgd, CG32626-RD, pre-mod(mdg4)-X, Taf1, CG5558, HDAC6-RB, RpL19, Sin3A, Klp10A, BTBD9, CG5004, CG43295, RpL34b, Eno, Eaf, Ubc4, Stat92E, Sse, Septin1,
Smurf, GC2, CG34345, mia, Aatf, egh, HP4, heph, Hmgcl, Prx2, Dus4, pre-mod(mdg4)-I, Ras64B, Ugt316A1, GlcAT-I, COX7C, Kots, CG17207, Ahcy, Ir52b, Sfp24Ba, ScsbetaG, CG7881, CG11975, eIF3d1,
btn, Jasper, Sirt1, cav, CG44303, Cpr65Ax2, Cox17, cnk, CG12093, Trs23, CG5674, Naxe, ERR, Ephrin, Rad23, CG14676, CG2991, Cct5-RB, witty, CG13949, Ttc19, Cyt-c-p, RpL27A, hang, phtf,
CG32318, CG14414, CG8664, CG34424-RA, tara, RpL36, CG8818, pav, gdl, CG32705, so, Nt5a, CG4970, CG3698, Nmnat, CG17361, vimar, Slmap, RpL11, CG2186, Zwilch, CG11247, arr, mi, UQCR-Q,
ben, CG1602, CG4820, Meltrin, Sps2, Tmem214, msps, SCAR-RA, Wee1, beta-PheRS, CG10646, sbm, PIG-O, CG40451-RA, CG31516, aux, Hsc70-4, CG15443, cold, sty, Madm, Mad, CG42239-RA, Tapdelta, CG17574,
mth, CG31709, CG11808, FRG1, Spt6, drk, twit, CG8003, yki, CG7091, Ciz1, CG41284, NaPi-III, nod, CG9921, Dyb, Creld, msk, CG7656, pll, CG4558, CG15536, CG17266, CG18213-RB, Hsp110,
CG4210, DCP1, CG11357, Phb2, Vps35, Uev1A, Dpck, CG9692, Smn, CG15445, Cp190, mei-S332, CG3420, Cbl, pug, pre-mod(mdg4)-G, Magi, TfIIEbeta, Gyc89Db, RpS6, trio-RE, Trf, bug, CG17691-RE, RabGGTb,
CG33228-RA, Caf1-55, bgcn, CG8617, CG11035, beta4GalNAcTA, Khc-73, Myb, Orc1, CG18528, Atf-2, pAbp, 14-3-3zeta, Shc, l(2)dtl, Ndc80, Pdi, CanB2, lace, Camta, CG9380, CG5592, Sugb, Mbs, CG17493,
CstF50, Apt1, CG14561, CG33635-RA, msl-1, CG9018, dls, cype, Afg3l2, CG14411, Pym, ScsbetaA, AsnRS, ND-MNLL, CG32679-RA, CG12236, Men-b, Kif3C, CG6628, CG4789, Srrm1, 0670, PP2A-B'-RK, CG11674, PIP5K59B-RF,
Diap2, fs(1)N, l(3)82Fd-RJ, CG5439, l(3)82Fd-RM, Nrg, CG17929, CG34126-RB, CG34288, Rpn1, arx, ced-6, CG8501, lds, Sry-beta, CG31224, Ino80, Sec61beta, CG4887, Chd3, CG5535, Lamtor1, Or85f, Jupiter, l(3)80Fj,
OstDelta, CG4318, CG15653-RA, CG33341-RA, CG3226, mus81, lili, w, Rsf1, alpha-Man-Ib, Polr3A, Alp2, CG32221, yrt, b6, Pde11, MYPT-75D, barr, alc, hob, Stim, CG10600, Alg-2, Dhdds, Dmtn,
CG6685, step, solo, CG2246, dare, omd, mthl14, Sry-delta, CG4293, neb, Vrp1-RE, CCT2, ush, CCT6, p53, ics, Atg18a, Pop2, CG34015, Nepl8, HisRS, rux, CG13319, CG32573, Brd8,
Patronin, CG17597, CG9269, vir, Dref, cac, Cdk8, Orc3, gem, CG12698, pcm, regucalcin-RD, CG16952, CG3902, mei-218, hyx, CG30379, Cpr49Ah, CG9855, cdi-RA, mars, Dredd, CG32306-RD, Caper, Hsp27,
ckn, RhoGAP1A, CG10232, Naa40, Wdr59, Sec63, Megf8, Rpn12, ND-15, CG7394, tapas, grass, Ube4B, CG12081, PCNA, vig2, kri, PolE2, Gpat4, CG6015, Tim23, Prp6, pre-mod(mdg4)-N, ssx, mRpL34,
spg, Lhr, Usp1, CG13893, CG3448, RpS26, mbm, snRNP-U1-C, Herc4, alpha-Cat, CG4927, CG14664, CG17019, trk, Tbca, Tango6, Alg3, U2A, Exo84, CG10151-RD, Gmer, Pdhb, CG15653, shg, BcDNA.GH08789,
CG6479, ArfGAP1, swm, tefu, CG30289, CG15742-RC, row, CG42239, Cul1, CG8237, 14-3-3epsilon, dgt5, CG7824, Usp5, CG4831, Pus1, CG13165-RA, CG14377, fax, ro, CG31120-RB, Ars2, CG15199, Scamp, shn-RC,
CG1486, CG5194, Rbcn-3A, CG30122-RB, Prosalpha4, Taf6, wrd, CG1172, CG31974, CG42340, hrm, CG32276, CG17650, CG10543-RC, CG11839-RA, Trf2, CG11456, E(bx), dx, TMS1-RA, Rbf2, CG12316, Sfp53D, CG34308, CG3368,
RpL38, Yif1, Dyrk3, CG10026, lig, CG31169-RB, Ras85D, btz, CG32301-RC, CG16903, CG7600, Ero1L, CG12984-RA, Vps29, Edem1, Sf3b6, eIF3a, sxc, Vps45, sano, SkpB, tty, cyp33, CG5913, cg-RF,
CG11980, rhi, Hil, Hsp67Bc, Ent1, CG1671, Syx16, CG7099, CG17712, CG14235-RA, kat80, CG6923, ATPsynbeta, ifc, twin, ubl, lincRNA.331, Noa36, fs(1)Yb, unc-13-RB, nuf, Galphas, l(2)05714, Evi5, Cont,
Tnks, CG9599, Nap1, Hmbs, ocm, sut4-RB, CG43103-RA, Gprk1, Rok, Hacd2, AlkB, pre-mod(mdg4)-AA, Act42A, trio, wac, HP1b, CG2794, MBD-R2, aurA, pre-mod(mdg4)-O, pps, brat, Atg5, MCTS1, l(3)72Dn,
chif, CG7728, Tfb5, Abp1, Ing3, Rsph1, CG4286, alpha-Catr, Xbp1, CG13955, CG7369, CG10527, CG15601, CG8810, CG9752, CG6428, Hrb87F, Ccdc85, CG31949, CG42775-RA, Pex19, Mob2, Csp, CG6204, Gas41,
Mal-A2, CG7156, CG30381-RB, CtsL4, Usp10, Yip1d1, CG42724, CG34144-RA, retm, dgt1, CG14442-RA, or, Cp110, Arf1, QIL1, CG7744, bbc, ihog, MED6, CG13531, CG42331, cnir, Polr2H, Aldh-III-RE, wuho,
sax-RA, l(2)34Fd, CG11963-RB, pre-mod(mdg4)-E, alien, pic, RpL3, CG9799, Fmr1, tws, Hsp68, Ets97D, CG17327, Nadk2, srw, Arpc1, CG3626, CG8001, CG34376, tej, Nipsnap, Tim22, BORCS7, Swip-1, CG32066,
Rbp1-like, CG14545, CG10561, CG46311, MED25, CG2519, CG33256-RA, ksh, mask, Sec61alpha, srl, mthl1, Pgant5, vap, tant, CG30338, CG7966, nAcRbeta-21C-RB, CG33234, CG13501, PTP-ER, Mtpalpha, ec, CG8924, fdl,
pdgy, CG8176, AP-2alpha, Charon, l(2)k05819-RB, CG11138-RC, Nf1, MED20, CG11417, Cip4-RB, CG17129, CG3199, CG2540, CG4360, Syx1A, Irp-1B, CG17648, CG34315, CG13087-RA, CG8054, CG32301, Snm1, INPP5E, MED30, pre-mod(mdg4)-P,
sofe, E(Pc), Tif-IA, Tpl94D, CG32267, numb, CG11127, CG42258, CG4313, CG3594, mRpS21, l(2)k01209, Mo25, mRpS6, CG8128, mys, Not1, Mmp1-RD, CG7120, BEAF-32-RA, CG2736, mbc, CG11076, Ibf1, CG10286,
GlnRS, CG15117-RC, Xpd, sordd1, Map60, Rpp25, Gem2, CG32016-RC, Trp1-RB, CG7857, Not1-RE, Myo95E, mRpL38, Rev1, dmt, CG10366, Npc2b, Kr-h2, CG32108-RA, CG6664, CG45099, PhKgamma, CG11563, mRpL2, RFeSP,
Brr2, CG17691-RG, CG12702, SREBP, HP5, CG12617, mus301, dj-1beta, RhoGAPp190, CG9135, D19A, Mkk4, CG8861, sstn, Helz, fest, mew, Ac78C, WASp, CG33941, Muted, Zif, CG12974, UQCR-C1, Pep,
CG5828, ND-B15, mod, AIMP3, CG41099, CG15237, HIP-R, CG15025, CG17078, CG31360, CG32856, CG5162, pck, CG14864-RA, gry, Atg13, ACC, schlank, hoip, Syx6, CtsB, CkIIalpha, mldr, levy, lectin-28C,
tmod, THADA, kis, CG11008-RA, CG17625, P5CDh1, CG7878, CG11617, Vps8, InR, RpL29, CG6845, Ogg1, TAF1C-like, CG34002, und, form3, Try29F, mrj, Ythdf, CG33062, Adhr, CG14694, PAPLA1, lectin-33A,
EndoG, CG45691, Tlk, Cpsf100, Ntmt, Golgin104, Lpt, Clamp, Dsp1, CG42671, ash2, CG14408, GatC, CG14464, SA2, pod1, Actn, CG14864, Sox102F, CG32473, PRL-1, RpL26, Atg17, MED19, PIG-X,
eEF5, CG31251, Smyd4-4, dsd-RA, eIF2gamma, pths, CG3437, CG11362, CG31637, scramb1, CG3308, unc-13-4A, if, ND-B8, Septin4, Obp84a, CG34250, CG32679, gfzf, eEF1alpha1, CG43125, tweek, CG11669-RA, CG10465, Scgalpha,
CG10638, CG18815-RA, RpL23, Aldh-III, iPLA2-VIA, CG4598, gh06087, CG14610, CG30394, gdl-ORF39, CG33792, CG3552, Rpn5, mbc-RA, Hs2st, CG9902, CG5196, CG9114, pasi2, Doa, CG8814, CG10283, CG9281, Pat1, Prx6a,
ATPsynB, kcc, muskelin, CG17734-RB, CG17494-RB, BcDNA.GH02340, oxt, SCCRO3, Tomosyn, Rab30, rpk, CG31650, Bin1, CG10602, CG5726, sno, CG7646, PRAS40, DUBAI, CG12773, Non1, wde, Gale, CG1647, anon-WO0172774.138,
pps-RA, mus302, trr, CG3529, put, CG9609, bun, ZnT35C, CG18004-RA, Sym, Nedd4, CG14710, Hmu, Argk1, HDAC1, Mfe2, Argp, phol, Mvl, apt, CG7006, Jra, PIG-T, Vrp1, CG33234-RA,
CG45049, CG15142-RA, TRAM, CG3065, CG14764-RB, TTLL4B, CG14646, Arms, didum-RC, gfA-RA, exo84-RA, Rrp5, Thd1-RA, myo, CG6001, CG14613, rad-RB, Nle, nahoda, Haspin, CG31917, spn-A, nudE, Rab27, pre-mod(mdg4)-AD,
mRpL22, CG5850, Rac1, Pif1B, TTLL4A, Dpit47, CG18048, CG14321-RA, EloB, ver, CSN7, CG12772-RA, RpL35A, His4:CG31611, Rrp46, CG5567, Akap200, Pis, wol, CG11597-RA, CG13775-RA, CG33203, CG42245-RA, Su(Tpl), Moca-cyp,
Ufl1, betaggt-I, Ald1, qless, Ltn1, Kdm4B, CG11444, a6, Paip1, sti, ox, Nmdmc, RfC38, dao, CG42354, CG12241, pre-mod(mdg4)-AE, SppL, Ip259, mRpL55, Hap40, Hexim, Sys1, Rrp6, Mbs-RA,
CG18659, CG1116, CG17186, CG1416, SMC6, CG43187, Usp15-31, Grip84, Hsc20, eRF1, Pfdn1, cm, CG32706, CycG, Rbf, norpA, Dip2-RA, Cndp2, CG10348, anon-WO0172774.89, CG3038, mor, CG7950, btn-RA, neur,
CG11779-RA, CG14764, CG3040, CG43055, CG11414, fsd, eff, CG4174, stac, Sxl, brun, CG7745, Cdk12, S6KL, CG18731, ana3, CG13776, Su(var)3-7, Axn, HUWE1, CG34213-RA, CG30387-RG, CG12464, CG12054, Rca1,
Tpt, Adar, SecS, mub, lva, Socs36E, mof, Ubqn, Ntf-2r, RpS23, pre-mod(mdg4)-B, gukh, kkv-RC, CG30346, Ncoa6, Rel, Rcd-1, rempA, CG33067, Phf5a, CG10307, Mcm2, Uba2, Vha26, ghi,
l(3)04053, Galphai, pasi1, ND-39, CG17681-RA, CG32573-RA, jvl, Adk3, eIF4G1, Sap30, usp, I-2, sax, Asator, Fbxo42, BNIP3, glo, Tfb1, Arl8, bs, Sbat, Top3alpha, Tmx3, CG15528, Tim17b,
Lsm10, Vps2, MP1, CG42455, CG15465, AnxB9, gol, CG11200, AspRS, Agps, CG9915, Vti1b, CG42857, Sting, rut, PIP4K, CG6928, bam, MrgBP, Su(H), CG5822, Rbcn-3B, TBC1d7, RhoGAP54D, pre-mod(mdg4)-L,
CG16717, CtBP, ND-49, ATPsynD, mip120, REPTOR, CG2765, Nlp, RpS12, Ube3a, lectin-22C, CG15142, polo, UQCR-6.4, CG8010, CG6654, CG10057, stl, Boot, CG3764, CG11723, rdgBbeta, CG12213-RB, chb, Ir-RC,
La, CG4452, CG31064, CG11523, shn, Phk-3, Nnf1a, Tsp42Ee, RpL41, CG10802, Lap1, pre-mod(mdg4)-J, SmD3, CG9775, PpV, l(3)82Fd-RB, Stt3A, Tis11, Cyp1, CG8298, grp, mtgo, t-Grip91, Nup153, Ccz1,
CG42271, mahj, Mi-2, Socs16D-RA, Usp16-45, GC1, Glyat, MED10, CG17508-RA, Su(var)3-9, nxf4, Sirt2, SWIP, tmod-RA, Cip4, Cks30A, TAF1B, CG3407, Bap55, Gyc76C, Fdx2, CG8173, mRpS18B, DnaJ-H, CG6231,
ecd, RhoGAP19D, CG12567-RC, cl, Fib, CG15435, Polr1D, Su(dx), Nelf-E, CG31715, ATPsynepsilonL, Rpt6, pgant13, CG8031, Asx, RpS25, sowah, alphaSnap, Mul1, Nufip-RA, Sfmbt, CG7945, DIP1, Gcn5, E2f1,
Cnx99A, Dhit, CG17735-RB, bel, CG33170-RA, SmF, Naa30A, Pif1A, CG30383, Tom40, CG14860, Txl, Zip88E, CG14442, osa, Naus, CG40045, CG33187, eIF1, Hers, Rab40, RpS14b, CG17337-RA, sax-RB, CG3358,
CG9917, Cpr60D, CG14711, MED24, stwl, beta-Man, Tpst, drongo-RC, eEF1gamma, Paris, Alg2, CG33695, woc-RB, CG10979, puml, Srg3, CG13484, IPIP, Gnf1, CG11050, CG43137, Rab4-RB, galectin, CG3223, Acp62F,
CG11168-RA, CG18259, HBS1, Arfrp1, KLHL18, Sf3a2, CG16711, Nhe2, CG14244, CG15715, CG14990-RA, Aps, kis-RA, sut4, dmrt93B, Acyp2, Zdhhc8, Prosbeta6, REPTOR-BP, PGAP5, Pex14, Atx2, Rae1, RpL10Ab, HnRNP-K,
Ocrl, Mhcl, CG14220, su(w[a]), Hel89B, Mms19, Rab2, Ssl1, CG18281, RpS28a, Rrp42, Rubicon, Cpsf160, mthl2, lok, Pcyt1, homer-RB, RpS4, CG12765-RA, CG32095, HP5-RB, cmet, MESR4-RB, CG14135, CG10543,
CG9727, CG1809, Moe, Yeti, Fas1, mRpL10, Tnpo, Dyb-RC, CG32808-RA, Spec2, Rab35, MED27, drosha, pico, Prp8, galla-1, CG42832, CG7916, CG2972, CG14664-RA, Upf2, CG14712, Hrb98DE, kra, CG1074,
BtbVII, Coq2, Nmda1, CG7381, MFS17, CG17841, CG10375, CG16971, Pp1-87B, CG5986, Rpn2, eve, Sik3, CG10516, Rbsn-5, SA1, CG31169, CG31626-RB, pim, bon, CG3164, gry-RB, CG13928, Treh, CG10874,
CG7044, flfl, CG8675, CG42700, koko-RF, CG32782-RC, gammaSnap2, CG8545, CG8149, CG10914, CG12617-RA, CG46339, CG7227, CG3557, CG31673, CG33199, Qsox1, loco, CG13630, CG1309, RpS3, Liprin-alpha, Pex13, Cht8, mRpL16,
CCT5, Tmf, Adk2, Acbp1, Pka-R1, Rip11, fan, Epg5, mura, regucalcin, HIP, cpa, Ptip, Lis-1, sced, hebe, FLASH, l(3)05822, l(2)k05819, CG32243, CG12849, CG43293, retinin, Ac78C-RA, Rab4,
FucTB, CG13367, SNF4Agamma, CG14795, RpL27, Nf-YA, Cpsf73, CG11555, Hmt4-20, TP53INP, CG44286, Spt, heix, CG13177, Rnp4F, AGO1, Ccdc114, Hcf, Naa60, Nacalpha, Z600, Gapdh1, CG15891-RA, Cdc27, N,
Abcd3, Aldh-III-RI, Mcm6, Serinc, Fatp1, sicily, CG15747, EMC5, Tao, CG31875, CG3788, Mau2, Fem-1, eIF4H1, Cul4, plu, gzl, Lmpt, cdi, EMC7, SkpA, AnxB11, eIF6, CG32436, CG9839,
enok-RA, MTA1-like, RhoGEF4, CG11178, CG31381, agt, spas, slim, CG9636, Fak, ptc, CG44194, alph-RE, Wdr62, Uxs, Dis3, cnir-RA, Zmynd8, cno, Ptpmeg, Slbp, CG17838-RE, Gpdh3, udd, Gos28,
Nuak, mRF1, Etl1, Scgbeta, CG17264, Smyd5, CG12986, 4E-T, CanA-14F, Membrin, PolA1, Pvr, Hyccin, Tsp86D, x16, how, Ge-1, Ntf-2, COX4L, CG4281, RpS5a, H, CG16986, Lar, CG10809,
Upf1, CG43057-RA, MED26, UQCR-14, RpL22, Idh3b, CG2211, CG14352, CG12112, Cypl, Gdi, Unc-76, lwr, csw, CG33341, YME1L, Dhod, CG3662, CG9302, Prosbeta1, Sep4-RG, Axs, CG7706, Vha55, clu,
CG4853, Diap1, r-l, ND-23, px-RC, CG5885, gw, dpa, CG10804, SelR, CG4338, CkIalpha, pre-mod(mdg4)-C, Pask, asrij, CG13692, CG15742, CG34195, CG7484, Nufip, HemK1, snRNP-U1-70K, CG8441, Lcp9, adp,
Klp98A, GABPI, mRpL17, COX4, Rab26, Tip60, lost, scat, CG33111, geminin, CG6299, CG10854, Vps13D, Snx27, alph, CG5359, CG9300, trc, Vsx2, Sans, His3.3A, Tpc1, COX6B, mIF2, CG11590,
CG11870-RC, Pino, CG11396, Amph, Pldn, CG6583, mRpL33, Gclm, p115, Coa7, Srp54, NANS, CG5339, CG9933, MED21, chic, CG14861, Hnf4, SCAP, CG12935, Rox8, CG30105, CG17612, RpL6, E(spl)m3-HLH,
BCL7-like, NtR, CDK2AP1, CCT1, CG17666, CG14130, lush, CG31064-RE, sals, CG3663, ClpP, RpL34a, galectin-RA, CG8778, Ire1, pcx, smg, Alg9, SCAR, CG7546, eIF4A, l(3)73Ah, RpS3A, CG40045-RA, Bicra,
Dlg5, Pfdn5, Zip99C, CG14971, CG12129, Zip102B, klar, elm, CG32452-RB, Kat60, RpS14a, Trap1, raskol, sle, betaGlu, Start1, wdb, tHMG2, Rpn6, RpS15Ab, CG30427-RC, Mic26-27, Spase22-23, Raf, Pcf11-RA,
nemy, CG42788, Egfr, Sumo, CG17224, Hydr1, Prosalpha3, Mat1, Ubi-p63E, GlcAT-S, CG5653, CG45085, coro, Nhe3, Atg2, CG10874-RB, Chc, cindr, CG42512, slmb, CG13398, CG7565, Stlk, CG4332, P5cr-2,
CG31937-RA, Nup98-96, Nct, RNASEK, ND-51, Grl58a, RpS18, bic, GCS1, Spn55B, CycB, CG10438, CG6465, cg, CG10931, Fkbp39, Cap-D3, Panx, CG34039-RA, Tango2, GNBP3, CG5793, CG5214, Rcc1, PIP5K59B,
upSET, Pcf11, CG34175, eIF2alpha, RpS29, Fancm, CG7518, Pp2A-29B, ida, CG14647, MFS3, Tom7, RpL13A, CG3919, CaBP1, pck-RC, CG17508, Fur1, ari-1, Sirup, CG15256-RA, CG18190, osi, Rab32, Tbp,
msn, CG7115, CG7382, CG14322, timeout, Spred, UQCR-11, Taf10, CG4080, Dph2, SLIRP2, CG14200-RA, Trpm, SNRPG, sktl, zpg, CG8229, nonA-l, dind, CG13204, CG12547, CG8026, Mcm5, Mks1, l(2)gd1,
drongo, CG12984, mia-RA, cpx, NHP2, Arf4, caz, Gdap2, CG2225, Cortactin, Eph-RC, CG8388, CG2063, ValRS, l(3)82Fd-RQ, unc-45, CG31875-RA, 5PtaseI, Lrr47, Aduk, rgr, CG14339, ND-30, Fkbp59, msl-3,
CG2924, Fis1, Cap-RA, CG1407, RpS10b, DPCoAC, CG2656, wupA, Ype, CG1275, orb2, CG6674, botv, CG3652, Unc-115a, chn, CG9922, CG14435, CG12237, Mvd, SCCRO4, CG2611, dsd, Golgin97, CG18081,
mRpL3, CG32452, Ubc6, Lamp1, CG43329, Ccp84Ag, CG1677, Hmu-RA, Grx5, Gpdh1, katanin-60-RA, CheB93b, CG4949, MESR6, epsilonCOP, CG1271, Gs1, Usp39, Hat1, CG9459, CG10254, Cds, CG17221, Pex12, CoRest,
Atg3, Trf4-1, CG17612-RA, wcy, CG16888, CG9536, ytr, Pih1D1, mRpL47, Mmp1, CG2993, l(2)05287, Rop, Cals, viaf, Taz, mRpL2-RA, larp, Bx, trx, CG8132, blanks, rg, CG11839, beag,
CG11838-RB, CG12159, CSN6, TfIIA-S, Vha68-2, Fadd, CG33155, Zyx, CG12910, sgll, Lk6, Dpm3, BOD1, GstO1, Not3, cnn, Pi3K68D, bc10, CG32270-RA, Syx5, CG1316, CG46307, nero, CG6707, Rap1,
Idh3a, ire-1-RC, p47, bif, RpL37-1, CG32708-RA, l(3)82Fd-RN, Ae2, DCTN6-p27, CG13806, CG17734, CG42550-RA, CCT3, Atxn7, put-RA, CG1695, SMC3, Mgat2, e(y)3, feo, Pglym78, CG10845, Polr2C, CG8249, Tsp26A,
prage, Prat, CG9084, mam, nxf2, Cisd2, nAChRalpha7, BHD, Xpd-RA, unc-13-RC, cta, conv, CG11198-RA, aralar1, stx, CG11180-RA, CG12012-RA, Cubn2, sw, PDCD-5, Tace, UQCR-C2, Elba2, CG32708, Cyt-c1,
Nca, CG1662, CG17681, g, CG3163, Sfp38D, CG1943, Oga, CG14762, S, CG3651, Drat, CG3918, lin, dgt3, DIP1-RB, Sgf29, PAN2, BBS1-RA, wuc, ATPsynG, EndoGI, Rilpl, Msp300, Slip1,
Spf45, RpS15, GM130, CIAPIN1, Spp, CG8944, enok, Secp43, Cyfip, CG14408-RC, Ziz, LanB1, CG17370-RC, CG13896, Tim9a, CG11859-RA, CalpB, Usp7, Tusp, alpha-Man-IIb, ball, CG11454, Nubpl, CG43102, Maf1,
wap, Vha68-1, CG32133-RA, Ndae1, Atg14, MED23, CG32473-RB, Klp64D, MSBP, fzy, PCNA2, AP-2sigma, LSm7, BcDNA.GH06032, CG5934, sav, Git, CG16751, CCT8, mei-P26, insv, CG34231, Pp1alpha-96A, RhoU, tay,
BcDNA.GH07466, Aef1, tok, CG10565, l(2)k10201, CG5026, CG6999, CG30427, fs(1)h, p120ctn, Mio-RE, CG8405, CG14598, CG14374, drn, Pcmt, CG18004, PAN3, RpLP0-like, ppk29, CG9784, Ufd1, CG8243, Opbp, Arc42,
Rrp6-RB, Tailor, ATPsynC, shtd, CstF64, comt, Acn, Idi, CG12065, Prosbeta2R2, Nak, DMAP1, Prx6005-RA, Neb-cGP, Tg, shps, Brf, Lpin, Lkb1, Hsp22, Vps16A, Sucb-RA, Klp67A, RN-tre, sol,
CG43062-RA, CG31798, SIDL, Elp5, Arl4, Plc21C, Tdg, Tim17b1, Mob4, Cht2, CG13339, CG8997, Mybbp1A, Sara, Rpt6R, CG5273, CG3085, Mmp1-RC, PGAP2, LanB2, Vlet, rno, CG9577, MED9, Atpalpha,
Iswi, COX8, CG40191-RB, CG9861, CG3641, CG18731-RA, Uba1, RpL17, Su(fu), Mthfs, ORF1, gro, Scsalpha1, vsg, CG11537-RA, P58IPK, Plap, SpdS, Vha16-1, CG9467, dap, egg, l(3)psg2, Dhc64C, Tm1,
ALiX, ZnT77C, Nprl3, wdn, Chchd2, Son, Mccc1, Cul6, slx1, CG9919, px, Ack, CG3548, CG44774, Pka-C1, CG9175, pnut, CSN1b, Pfrx-RA, CG31522-RD, CG12159-RA, Sps1, pit, BcDNA:LD21794, Bap60,
CG6230, RpS24, Skp2, Nadsyn, Ide, Nph, CG10581, CG6294, CG17328, CG14434, pita, ref(2)P, Lac, CkIIbeta2, CG5180, alphaTub84B, CG31678, CG30389, CG3184, RpS2, Kdm3, CG5916, skd, CG6800, Hrb27C,
B4, RIOK2, CG5056, dmpd, hppy, CG10959, trbd, CG2926, nopo, BcDNA.GH07921, CG8788, BBS1, Mondo, Nup44A, hd, PrBP, PIG-S, Acat2, p190, PolZ2, MCU, HmgZ, CG34213, garz, CG3632,
CG7943, RpS11, CG1902, CG15160, CG33679, dco, CG31125, mib1, sug, D2hgdh, Bx42, Mtap, CG9107, rad50, jagn, Agpat3, CG7841, ck, Polr2F, CG15267-RA, RpL8, CG8671, bip2-RA, Rnf11, Dlc90F,
TTLL12, CG34126, prod, Cdk2, CG1951, Cht11, EndoB, Pp4-19C, CG8607, ZAP3, pzg, CG11872-RA, mr, ebd2, ReepB, bol, CG33272, Sbf, Hipk, CG14252, Nemp, Krn, Atg8a, pst, CG32955,
PolQ, e(y)2b, Ubc7, Gbeta13F, ERp44, thr, CrebB, Psf2, CG17002, Hsp83, CG14641, COX7AL2, CG12910-RA, CG5937, CG7272, CG6470, CG31100, Plod, lmgA, CG5989, CG14314, RpL10, Ppt1, Chi, CG6761,
Snoo, fl(2)d, CG14645, siz, DnaJ-H-RB, cn, pain, pre-mod(mdg4)-U, scf, RASSF8, CG15256, Setx, Src64B, CG2059, PXo, vib, Vps24, Kua, CCT7, CaMKII, CG31495, TrpRS, Tbcd, Adf1, CG6254,
kkv, Ptp69D, CG14321, LIMK1, Dolk, Caf1-105-RA, RpL28, CG15561, Rtnl1, mRpL32, BEAF-32, Drp1, woc, B52, Arp10, ND-AGGG, IntS9, Aven, jub, CG15892, nahoda-RB, Galk, 1, CG10444, Art8,
primo-1, c(2)M, CG14966, CG16833-RB, CG4455, krz, dbo, Rb97D, tsu, CG7183, CG31381-RA, kis-RC, cmb, LanA, abs, CG31188, trsn, Ptx1, CG15877, Cp110-RC, Debcl, cert, Echs1, Nup75, CG12766,
Gmap, l(2)05714-RB, Myo31DF, Pms2, Nsf2, pre-mod(mdg4)-K, CG41623-RA, mkg-p, Rlb1, spin, Srp14-RB, CG1492, vtd, Ogdh, CG31123, CG33170, CG17838-RF, Psf3, mago, CG12605-RC, pcs, Anp32a, CG7963, l(3)mbt, spirit,
CG11413, Jarid2, nSMase, CG40191, aPKC, sky, CG12862, mei-38, Ublcp1, skpB-RA, CG33309, ras, ND-18, CG11601, ND-19, RpS27A, Sec23, Pdss2, SMC2, alpha-catenin-related-RA, mTor, Ercc1, DIP2, CG1965, Apc,
CG33228, lolal, CG42361, CG9626, yem, Ctr9, CG11180, REG, CG34133, CG4806, fray, CG14819, Uba5, CG8531, Mps1, U2af38, exu, CG4872, CG11964, pan, Eph, EMC1, CycC, vas, HemK2,
CG9330, Nelf-A, BcDNA.LD22679, Prx4, Chchd3, Cap-D3-RA, CG11586, Tgi, CG18659-RA, Socs16D, UbcE2M, r, koi, CG15517, CG43392, Claspin, U2af50, Nup54, CG5757, CG32313, Cpr65Ax1, CG17454-RA, Set1, Set, CG17090-RA,
Apl, kuz, pst-RE, CG3815, rgr-RA, PolA2
